Organism: Homo sapiens
Source: miEAA, miRPathDB GO Biological process mature

microRNAs (11):
- hsa-miR-181a-5p
- hsa-miR-144-3p
- hsa-miR-146a-5p
- hsa-miR-200c-3p
- hsa-miR-422a
- hsa-miR-943
- hsa-miR-574-3p
- hsa-miR-199a-5p
- hsa-miR-363-3p
- hsa-miR-21-5p
- hsa-miR-6761-3p

microRNA set: cardiac muscle tissue morphogenesis
